SCRN1
Homo sapiens, Harmonizome dataset Pathway Commons Protein-Protein Interactions

secernin 1. This gene likely encodes a member of the secernin family of proteins. A similar protein in rat functions in regulation of exocytosis in mast cells. Alternatively spliced transcript variants have been described. [provided by RefSeq, Mar 2009] (NCBI Entrez Gene Database, 9805)

Link: http://www.ncbi.nlm.nih.gov/gene/9805
Set type: interacting protein
Association: protein-protein associations from low-throughput or high-throughput protein-protein interaction data
Measurement: association by data aggregation

Genes (8):
C11orf58, GDI1, GNAI2, HGS, HMGB3, NAGK, SOD2, UBC
